Set: SK-LMS-1
Species: Homo sapiens
Database: Harmonizome dataset COSMIC Cell Line Gene CNV Profiles
Set type: cell line
Association: gene-cell line associations by copy number variation of gene across cell lines
Measurement: copy number variation by microarray

Low copy number (1):
- LOC388692
